# NAIF1 (nuclear apoptosis inducing factor 1)

Organism: Homo sapiens
Source: ChEA3 tissue library, breast
Content: genes co-expressed with the factor in samples of this tissue

Co-expressed genes (300):
TMEM105, KRT8P46, LRIT2, CACNB1, GU182343.1, NOC2LP2, GAPDHP53, KNCN, OR4G11P, RP11-266E8.2, RP11-16P20.2, ARF1P1, LL0XNC01-37G1.2, MC3R, CTB-164L20.1, FAM166AP1, MPTX1, TRIM51CP, RP5-933K21.2, RP11-728L1.1, VENTXP2, COQ5, AL672296.1, KRTAP22-1, TUBB4BP5,
KRT19P3, RP11-702L6.1, RP11-1437A8.7, RP11-23E10.7, USP17L3, FAM47C, REXO1L9P, RP11-383G10.1, RP11-810F22.1, DNAJB8, IGHVIV-44-1, CYMP, OR52Y1P, RPS27P5, RP11-292K15.2, RP11-476I15.5, PGAM4P1, RP11-562I5.1, OR5BC1P, RP4-809F18.1, RP11-589C21.1, CH507-254M2.4, RP11-598O12.1, SNX19P2, RP11-17M15.2,
ZNF215, HOXB2, AC006355.3, IQCF2, AC130709.1, RP1-278E11.3, RP11-882I15.1, RP11-312A15.1, LIN28AP1, AC023347.2, RPL23AP73, RP11-453N3.1, CYP1D1P, OPN1LW, MTCO2P7, RP11-583F24.6, DPRXP7, HM13, RP11-15J23.1, CHEK2P4, DPPA5, PGAM1P12, SLC25A6P6, RP11-349A22.2, RP11-169E6.3,
RFC5P1, RP11-551G24.3, CCM2, CDCA4P2, RP4-764D2.1, OR5AN2P, RP11-93B21.1, ZNF734P, RP11-342M3.2, SALL1P1, RP11-506B6.5, PRAMEF28P, OR4F14P, WDR82P1, IL18RAP, RP11-509P12.1, RP11-467J12.3, TRIM64C, ATP5MC1P7, MTATP6P27, RPL7AP25, FAM163B, ASH2LP1, CTD-2356P16.6, RP11-959F10.4,
COLGALT2, OR2U1P, RP5-884C9.3, RP11-299H22.3, ODF1, CTD-2535P7.2, MTCYBP17, RPS26P30, OR1R1, RPS19P6, SLC9A3P3, FAM86C2P, EIF3KP2, CABYRP1, DHX9P1, CACNG3, CSNK1A1P1, PTGER4P2, XTBD1, RIPPLY1, RP11-68E19.1, CTD-2195M15.1, RPL17P3, TRIM68, RP5-1068B5.1,
AC080125.1, RPSAP11, NACAP5, OR4K8P, LDHAL6B, AC097374.2, TMCC2, OR4F16, OR4F29, TFDP3, DUTP7, RPL36AP29, RP5-926E3.1, TSPAN32, PKMP5, OR4D8P, RP11-322E11.1, RP11-177C12.4, RP11-119J18.1, RP11-321E2.11, CIAPIN1P, RP11-45J1.1, MTCO1P7, CNDP2, OR13H1,
LL22NC03-23C6.12, ALG1L8P, OR7D4, OR8J2, RP3-412A9.15, RP11-463H24.1, OCA2, RP11-40F6.1, RP11-696F10.1, IGHV7-56, ARHGAP44, IGSF22, ACR, OR1D3P, OR11G2, RP11-632K20.6, RP11-392L5.2, KRTAP6-3, AF013593.1, RP4-800O15.3, BEAN1, LILRA3, IGKV1-37, KIF1C, CES5A,
UBTFL5, MRPL15P1, AC073551.1, RPL13P4, RP4-738P11.4, RP11-77I22.4, RP11-77B22.1, CEP89, KRT8P9, RP11-294C11.10, RP1-161N10.1, FAM181B, PGAM1P1, PRG2, CTC-394G3.2, ILF2P2, RP11-579D7.8, RP11-261C10.8, REXO1L12P, FMO10P, TOMM22P6, OR9K2, KRT43P, KIF18BP1, SCN11A,
ACTN4P2, RP11-466F5.9, CABYR, RP11-402G3.6, OR2M4, RP11-39C10.1, ZNF461, CAP2P1, RP11-723O4.3, MRGPRD, PIEZO1P2, KB-1572G7.4, MTATP6P9, AC130464.1, RP4-614C10.4, CTA-714B7.4, CTD-2557P19.4, CH17-39B16.2, CDK2AP2P3, AC006499.1, HTR7P1, DEFB115, USP17L20, IQCF4P, RP5-1189B24.1,
SHPK, RP13-539F13.2, WTAPP1, RPL7P44, KRT8P49, IGKV1D-37, OR4A46P, CTAGE7P, MESTP3, RP11-274J2.1, AKIP1, VSTM2B, MTCYBP20, MRPS21P9, RP11-441M10.1, OR52K1, RP11-113D19.9, RPL5P25, BCRP5, GBP7, AC132008.1, FAM86C1P, RP11-364B6.2, RBPMSLP, FABP5P14,
RP11-96L14.8, RPL17P1, OR6K2, PRR9, CIMAP1A, AVPR2, IL9RP4, DNAH2, RPSAP24, CYP2D8P, CLCP1, GSTA8P, IQSEC3, PRSS55, EGR4, RP11-159H10.1, RP11-65E22.2, MTCO2P9, ZNF114, DDO, RHEBL1, XKR3, AC018696.1, RP11-530I17.2, PTPN5,
PRDM8, OR4K3, BTBD19, CYP2W1, ASTL, RP11-331H2.3, SMIM9, FAM170A, RIIAD1, AC016907.2, CDK9, OR4K2, DNM1P30, C19orf67, ZFP2, RP11-432M8.9, AC010677.5, CTA-246H3.8, CYCSP29, SLC13A5, MTCO1P56, OR2V2, RAET1K, CTD-2008O4.1, ADGB
